circumferential growth involved in left ventricle morphogenesis
Mus musculus, Gene Ontology annotations

The morphogenetic growth in which the left ventricle grows expanding its external boundary.

Identifier: GO:0003243
Parent terms: is a growth involved in heart morphogenesis; part of cardiac left ventricle morphogenesis
Aspect: biological process
Evidence codes: IMP mutant phenotype

Genes annotated directly (1):
- Ahr (aryl-hydrocarbon receptor): involved in, IMP PMID:14644620
